# AADN04014574.1

Organism: Gallus gallus
Source: miEAA, miRBase Chromosomes precursor

microRNAs (1):
gga-mir-12290
